17-beta-Estradiol glucuronide
Homo sapiens, Harmonizome dataset HMDB Metabolites of Enzymes

Link: http://www.hmdb.ca/metabolites/HMDB10317
Set type: metabolite
Association: protein-metabolite associations by manual literature curation
Measurement: association by literature curation

Genes (18):
GUSB, UGT1A1, UGT1A10, UGT1A3, UGT1A4, UGT1A5, UGT1A6, UGT1A7, UGT1A8, UGT1A9, UGT2A1, UGT2A3, UGT2B11, UGT2B15, UGT2B17, UGT2B28, UGT2B4, UGT2B7
